Organism: Caenorhabditis elegans
Source: Alliance of Genome Resources disease annotations
Evidence codes: IEA electronic annotation

Associated genes (1):
- Y67H2A.7 (Peptidase M3A/M3B catalytic domain-containing protein): implicated via orthology, IEA based on MIPEP (Hsa)

Disease: combined oxidative phosphorylation deficiency 31
A combined oxidative phosphorylation deficiency characterized by global developmental delay, severe hypotonia, and left ventricular non-compaction that has material basis in homozygous or compound heterozygous mutation in the MIPEP gene on chromosome 13q12.12.
Identifier: DOID:0111488
Synonyms: COXPD31; lethal left ventricular non-compaction-seizures-hypotonia-cataract-developmental delay syndrome; MIPEP-related condition
Parent terms: is a autosomal recessive disease; is a combined oxidative phosphorylation deficiency
